Relations of Homo sapiens NT5C3A in MSigDB transcription factor motif sets, through Pathway Commons

NT5C3A has its expression controlled by E4F1; ETS2; HSF1; HSF2; IRF1; IRF2; IRF7; IRF8; NR3C1; STAT1; STAT2; STAT5A; STAT6.